# abnormal sinus venosus morphology

Organism: Mus musculus (genes given as human orthologs)
Source: Harmonizome dataset MPO Gene-Phenotype Associations
Set type: phenotype
Association: gene-phenotype associations from phenotyping studies of knockout mice
Measurement: association by various assays depending on phenotype

any structural anomaly of the cavity at the caudal end of the embryonic cardiac tube in which the veins from the intra- and extraembryonic circulatory arcs unite; in the adult this becomes the portion of the right atrium known as the sinus of the vena cava (Mammalian Phenotype Ontology, MP_0003228)

Genes (7):
- NKX2-5 (NK2 homeobox 5)
- MEF2C (myocyte enhancer factor 2C)
- SHOX2 (SHOX homeobox 2)
- DLL4 (delta like canonical Notch ligand 4)
- F2R (coagulation factor II thrombin receptor)
- NTF3 (neurotrophin 3)
- CAPNS1 (calpain small subunit 1)

Link: http://www.informatics.jax.org/searches/Phat.cgi?id=MP:0003228
